Compound: NERAMEXANE MESYLATE
Species: Homo sapiens
Database: DGIdb

Targets (9):
- CHRNA10 (cholinergic receptor nicotinic alpha 10 subunit): inhibitor; ChEMBL
- CHRNA9 (cholinergic receptor nicotinic alpha 9 subunit): inhibitor; ChEMBL
- GRIN1 (glutamate ionotropic receptor NMDA type subunit 1): inhibitor; ChEMBL
- GRIN2A (glutamate ionotropic receptor NMDA type subunit 2A): inhibitor; ChEMBL
- GRIN2B (glutamate ionotropic receptor NMDA type subunit 2B): inhibitor; ChEMBL
- GRIN2C (glutamate ionotropic receptor NMDA type subunit 2C): inhibitor; ChEMBL
- GRIN2D (glutamate ionotropic receptor NMDA type subunit 2D): inhibitor; ChEMBL
- GRIN3A (glutamate ionotropic receptor NMDA type subunit 3A): inhibitor; ChEMBL
- GRIN3B (glutamate ionotropic receptor NMDA type subunit 3B): inhibitor; ChEMBL
